RNA cap binding
Rattus norvegicus, Gene Ontology annotations

Binding to a 7-methylguanosine (m7G) group or derivative located at the 5' end of an RNA molecule.

Identifier: GO:0000339
Parent terms: is a RNA binding
Child terms with annotated genes: RNA 7-methylguanosine cap binding (12); mRNA cap binding (4)
Aspect: molecular function
Evidence codes: IBA biological aspect of ancestor; IEA electronic annotation; ISO sequence orthology; ISS sequence or structural similarity; TAS traceable author statement

Genes annotated directly (6):
- Ncbp3 (nuclear cap binding subunit 3): enables, IBA; IEA; ISO
- Mcts1 (MCTS1, re-initiation and release factor): enables, ISS; ISO
- Larp1 (La ribonucleoprotein 1, translational regulator): enables, IEA; ISO
- Ncbp1 (nuclear cap binding protein subunit 1): enables, IEA; IBA
- Snupn (snurportin 1): enables, TAS PMID:10209022; IEA
- Larp1bl (La ribonucleoprotein 1B like): enables, IEA

Further genes annotated to more specific terms (10):
- Ago2 (argonaute RISC catalytic component 2)
- Cyfip1 (cytoplasmic FMR1 interacting protein 1)
- Dcps (decapping enzyme, scavenger)
- Eif3d (eukaryotic translation initiation factor 3, subunit D)
- Eif4e (eukaryotic translation initiation factor 4E)
- Eif4e1b (eukaryotic translation initiation factor 4E family member 1B)
- Eif4e2 (eukaryotic translation initiation factor 4E family member 2)
- Fmr1 (fragile X messenger ribonucleoprotein 1)
- Gemin5 (gem (nuclear organelle) associated protein 5)
- Ncbp2 (nuclear cap binding protein subunit 2)
